# ADAMTS6

Organism: Homo sapiens
Source: miEAA, miRTarBase mature

microRNAs (2):
hsa-miR-148b-3p, hsa-miR-221-3p
